negative regulation of inflammatory response (GO:0050728)
Rattus norvegicus, miEAA, GO Annotations indirect mature

microRNAs (20):
- rno-miR-27a-3p
- rno-miR-146a-5p
- rno-miR-107-3p
- rno-miR-29a-3p
- rno-miR-106b-5p
- rno-miR-30c-1-3p
- rno-miR-124-3p
- rno-miR-30e-5p
- rno-miR-93-5p
- rno-miR-17-5p
- rno-miR-290
- rno-miR-150-5p
- rno-miR-130b-3p
- rno-miR-1-3p
- rno-miR-31a-5p
- rno-miR-27a-5p
- rno-miR-342-3p
- rno-miR-9a-5p
- rno-miR-98-5p
- rno-miR-208b-3p
